Disease: Laron syndrome with immunodeficiency
Species: Homo sapiens
Database: Orphanet rare diseases and associated genes
Description: This syndrome is characterized by severe growth retardation associated with immunodeficiency.
Identifier: ORPHA:220465
Parent terms: is a Syndromic autoimmune enteropathy; is a Growth hormone insensitivity syndrome; is a Syndrome with combined immunodeficiency

Associated genes (1):
- STAT5B (signal transducer and activator of transcription 5B): disease-causing germline mutation(s), PMID:22419735 PMID:29844444
